Organism: Homo sapiens
Source: MSigDB 2026.2.Hs, GO biological process

Members (12):
CAV2, DRD2, DRD3, DTNBP1, LRRK2, PALM, PRKCA, PRKCB, PRMT5, RGS4, RGS8, VPS35

Gene list: GOBP_REGULATION_OF_DOPAMINE_RECEPTOR_SIGNALING_PATHWAY
regulation of dopamine receptor signaling pathway
Exact source: GO:0060159
